# cellular response to putrescine

Organism: Mus musculus
Source: Gene Ontology annotations
Aspect: biological process
Evidence codes: ISO sequence orthology

Any process that results in a change in state or activity of a cell (in terms of movement, secretion, enzyme production, gene expression, etc.) as a result of a putrescine stimulus.

Genes annotated directly (1):
- Hnrnpd (heterogeneous nuclear ribonucleoprotein D): involved in, ISO

Identifier: GO:1904586
Synonyms: cellular response to 1,4-Butanediamine; cellular response to 1,4-Diaminobutane; cellular response to tetramethylenediamine
Parent terms: is a cellular response to nitrogen compound; is a response to putrescine
